microRNA set: cerebellum development
Species: Mus musculus
Database: miEAA, miRPathDB GO Biological process mature

microRNAs (3):
mmu-miR-374b-5p, mmu-miR-874-3p, mmu-miR-369-3p
